Set: hemoglobinopathy
Species: Homo sapiens
Database: Harmonizome dataset DISEASES Text-mining Gene-Disease Association Evidence Scores
Set type: disease
Association: gene-disease associations from automated text-mining of biomedical literature
Measurement: association by text-mining

Genes (161):
CYB5A, HBE1, HBB, HBD, HBG2, CYB5R3, SCN2A, HBA1, HBA2, G6PD, KLF1, CYB5R4, CYB5R5, CYB5R1, CYB5R2, BCL11A, SAMHD1, HBS1L, FTL, FTH1, SHB, NPRL3, SPTB, HBG1, HP,
HPR, BLVRB, PKLR, TF, SOX6, ITPRID2, PKM, GSR, SLC4A1, TFRC, DECR1, PIGA, MYB, CD34, MUSTN1, PPP1R15B, HLA-C, GATA1, AADAC, LIN37, RHBDF1, CAT, CYGB, HPX, HBZ,
EPO, GH2, ZNF274, ANK1, HBQ1, GPX5, COG8, GPX4, SLC35G5, GGT6, EPOR, PGBD1, CSNK2A2, GPX1, GGTLC1, LCTL, KEL, PPP3R1, ACIN1, DNMT1, CIC, DOCK2, GGT5, ALB, SOD2,
CD37, PDE7B, GGT7, HDAC9, MAFF, OR3A1, SPTA1, ACKR1, OPLAH, GBA2, CP, RHD, UGT1A1, NPR1, GUCY2C, MB, SORD, VHL, IGKV1D-42, PSMA2, FOXG1, F2, BATF2, FABP9, UGT1A6,
RREB1, FKBP4, A1BG, SYCN, LBR, KAT6A, PROS1, RHCE, SCAND1, ITGA2B, CES2, SCARB2, DFFA, AHSP, CYP1A2, VPS13A, CD36, SERPINC1, ZC3H12D, CD79A, F10, PHF12, PPAN, GSTA1, TST,
SCARB1, POLL, HAMP, RRM2B, CRP, F8, CDIPT, CAST, ECI1, RBM23, MTHFR, SRSF1, PPIG, CYP2C19, SIX5, CES1, ASPN, HSPA1B, LAP3, G6PC1, NAT1, CSF3, HGD, ABO, ALAD,
CYP2E1, EPGN, HSPB1, APEH, MARS1, GAS6, GSTA3, GSTA2, GSTA4, UGT1A3, PAX7
